microRNA set: ZNF644
Species: Homo sapiens
Database: miEAA, NPInter mature

microRNAs (107):
hsa-miR-4319, hsa-miR-1208, hsa-miR-146a-3p, hsa-miR-877-3p, hsa-miR-668-3p, hsa-miR-30a-3p, hsa-miR-630, hsa-miR-487a-3p, hsa-miR-548c-3p, hsa-miR-9-5p, hsa-miR-30e-3p, hsa-miR-767-3p, hsa-miR-488-3p, hsa-miR-3140-3p, hsa-miR-125b-5p, hsa-miR-15b-3p, hsa-miR-16-1-3p, hsa-miR-34b-3p, hsa-miR-30c-1-3p, hsa-miR-513b-5p, hsa-miR-130a-3p, hsa-miR-299-3p, hsa-miR-3120-3p, hsa-miR-577, hsa-miR-4306,
hsa-miR-301b-3p, hsa-miR-760, hsa-miR-10b-3p, hsa-miR-92a-1-5p, hsa-miR-452-3p, hsa-miR-5195-3p, hsa-miR-3133, hsa-miR-4330, hsa-miR-496, hsa-miR-301a-3p, hsa-miR-129-5p, hsa-miR-190b-5p, hsa-miR-5688, hsa-miR-96-3p, hsa-miR-363-5p, hsa-miR-330-3p, hsa-miR-548l, hsa-miR-200c-3p, hsa-miR-377-3p, hsa-miR-3148, hsa-miR-3144-3p, hsa-miR-361-3p, hsa-miR-3130-3p, hsa-miR-129-2-3p, hsa-miR-875-3p,
hsa-miR-335-3p, hsa-miR-433-3p, hsa-miR-374a-3p, hsa-miR-219a-2-3p, hsa-miR-382-5p, hsa-miR-4307, hsa-miR-200b-5p, hsa-miR-486-3p, hsa-miR-3167, hsa-miR-6884-5p, hsa-miR-25-3p, hsa-miR-590-3p, hsa-miR-606, hsa-miR-92b-3p, hsa-miR-4272, hsa-miR-367-3p, hsa-miR-429, hsa-miR-409-5p, hsa-miR-125a-3p, hsa-miR-454-3p, hsa-miR-4295, hsa-miR-145-3p, hsa-miR-7-2-3p, hsa-miR-30d-3p, hsa-miR-342-3p,
hsa-miR-219a-5p, hsa-miR-493-5p, hsa-miR-892c-3p, hsa-miR-613, hsa-miR-501-3p, hsa-miR-3163, hsa-miR-1976, hsa-miR-4311, hsa-miR-495-3p, hsa-miR-296-3p, hsa-miR-340-5p, hsa-miR-22-3p, hsa-miR-134-5p, hsa-miR-340-3p, hsa-miR-4282, hsa-miR-370-3p, hsa-miR-3666, hsa-miR-185-3p, hsa-miR-4676-3p, hsa-miR-502-5p, hsa-miR-1261, hsa-miR-3118, hsa-miR-151a-3p, hsa-miR-513a-3p, hsa-miR-30b-3p,
hsa-miR-506-3p, hsa-miR-224-5p, hsa-miR-186-3p, hsa-miR-217-5p, hsa-miR-450b-3p, hsa-miR-6835-3p, hsa-miR-181b-3p
